UCHL5 (Homo sapiens): relations recorded in MSigDB transcription factor motif sets

UCHL5 has its expression controlled by ELF2; FOXN1; HNF1A; MAZ; SP1; TCF3; ZEB1.